Organism: Canis lupus familiaris
Source: Gene Ontology annotations
Aspect: biological process
Evidence codes: IEA electronic annotation

Genes annotated directly (2):
- ST6GALNAC6 (ST6 N-acetylgalactosaminide alpha-2,6-sialyltransferase 6): involved in, IEA
- ST6GALNAC3 (ST6 N-acetylgalactosaminide alpha-2,6-sialyltransferase 3): involved in, IEA

Further genes annotated to more specific terms (41):
- GBA3 (glucosylceramidase beta 3)
- NEU3 (neuraminidase 3)
- B4GALT5 (beta-1,4-galactosyltransferase 5)
- ST3GAL2 (ST3 beta-galactoside alpha-2,3-sialyltransferase 2)
- TM9SF2 (transmembrane 9 superfamily member 2)
- B4GALT4 (beta-1,4-galactosyltransferase 4)
- HEXB (hexosaminidase subunit beta)
- ST6GALNAC4 (ST6 N-acetylgalactosaminide alpha-2,6-sialyltransferase 4)
- NEU2 (neuraminidase 2)
- B4GALT6 (beta-1,4-galactosyltransferase 6)
- SPTLC2 (serine palmitoyltransferase long chain base subunit 2)
- GLA (galactosidase alpha)
- ST8SIA6 (ST8 alpha-N-acetyl-neuraminide alpha-2,8-sialyltransferase 6)
- ST6GALNAC5 (ST6 N-acetylgalactosaminide alpha-2,6-sialyltransferase 5)
- ST3GAL1 (ST3 beta-galactoside alpha-2,3-sialyltransferase 1)
- UGT8 (UDP glycosyltransferase 8)
- KDSR (3-ketodihydrosphingosine reductase)
- ST8SIA3 (ST8 alpha-N-acetyl-neuraminide alpha-2,8-sialyltransferase 3)
- GBA2 (glucosylceramidase beta 2)
- FA2H (fatty acid 2-hydroxylase)
- GM2A (ganglioside GM2 activator)
- NEU1 (neuraminidase 1)
- CLN6 (CLN6 transmembrane ER protein)
- ST8SIA2 (ST8 alpha-N-acetyl-neuraminide alpha-2,8-sialyltransferase 2)
- B3GALT2 (beta-1,3-galactosyltransferase 2)
- A4GALT (alpha 1,4-galactosyltransferase)
- GALC (galactosylceramidase)
- GBA1 (glucosylceramidase beta 1)
- NEU4 (neuraminidase 4)
- FUT9 (fucosyltransferase 9)
- DEGS1 (delta 4-desaturase, sphingolipid 1)
- PLEKHA8 (pleckstrin homology domain containing A8)
- GLB1 (galactosidase beta 1)
- HEXA (hexosaminidase subunit alpha)
- B4GALNT1 (beta-1,4-N-acetyl-galactosaminyltransferase 1)
- UGCG (UDP-glucose ceramide glucosyltransferase)
- GBGT1 (globoside alpha-1,3-N-acetylgalactosaminyltransferase 1)
- A3GALT2 (alpha 1,3-galactosyltransferase 2)
- B4GALT3 (beta-1,4-galactosyltransferase 3)
- B3GALT4 (beta-1,3-galactosyltransferase 4)
- ST8SIA4 (ST8 alpha-N-acetyl-neuraminide alpha-2,8-sialyltransferase 4)

GO term: glycosphingolipid metabolic process
The chemical reactions and pathways involving glycosphingolipids, any compound with residues of sphingoid and at least one monosaccharide.
Identifier: GO:0006687
Synonyms: glycosphingolipid metabolism
Parent terms: is a glycolipid metabolic process; is a sphingolipid metabolic process
Child terms with annotated genes: ganglioside metabolic process (22); globoside metabolic process (2); glycosylceramide metabolic process (11); glycosphingolipid biosynthetic process (27); glycosphingolipid catabolic process (13)
